NR3C1 (nuclear receptor subfamily 3 group C member 1)
Homo sapiens, ChEA3 tissue library, circulatory

Content: genes co-expressed with the factor in samples of this tissue

Co-expressed genes (300):
MAP9, FRS2, SLC39A6, DDR2, UGGT2, AP4E1, LNPK, LPAR1, PRKG1, SCFD1, CLDN12, FAS, FAP, YAP1, ABCA1, TBC1D23, PDGFRA, RAB23, MDFIC, ADD3, DSE, LGR4, IFT80, PRKCI, MAP4K3,
UMAD1, BMI1, ATP13A3, DTWD1, DEPTOR, ZNF25, UST, HEPH, B4GALT4, CDK14, OSBPL8, AZI2, TRIQK, JRKL, COL3A1, GOPC, BMPR1A, HIVEP2, CNST, FBN1, URI1, APPL2, MAN1A1, NHS, BEND6,
BICC1, GPC6, GXYLT2, STXBP5, ZNF558, PRRX1, P4HA1, BLTP3B, DYNC2H1, ALDH1L2, NEK7, PSD3, TRMT11, AHR, PANX1, RNASEL, COL1A2, TVP23B, HLCS, UGCG, SPIN3, NFKBIZ, PRICKLE2, GLT8D2, ZBTB41,
THUMPD3, DPP4, CCDC80, COL6A3, SLC11A2, RGPD8, CLIP4, SHOX2, CLMP, ELMOD2, DARS1, SEMA3C, IL1R1, SMIM14, ADAMTS3, PTER, PID1, MR1, CFH, MBOAT2, CREG1, C1S, SERINC1, GORAB, ACBD3,
CATSPERT, EPS8, ARFGAP3, DGKI, NPR3, VCAN, FYRD1, GRAMD2B, PIM1, RAB31, MAPK6, DNAI3, SOCS5, RPGRIP1L, ZKSCAN7, TENT5A, CCDC91, RP11-397J20.1, LRRC17, GFPT1, SIPA1L1, TRIM23, SLFN5, IGIP, ZNF528,
NR1D2, NRBF2, TRPC1, THBS2, COL5A2, CTBS, ARL1, LMAN1, FGF7, TMEM167B, STAM2, CA12, MAML2, IBTK, DNAJC1, RABGEF1, SGPP1, MSC, RSPH3, MAPDA, RAB3GAP1, C3, BHLHE41, PAK3, SLC22A15,
UGP2, VWA8, DORIP1, HSD11B1, MIA2, NKIRAS1, TMEM167A, GPR135, TUT7, ZNF404, CFAP300, LAMC1, PTPN13, FKBP9, ATP2C1, SNX30, ATXN1, ROBO1, GLIS3, CPS1, STEAP2, PLEKHA2, FAT1, SH3YL1, DYNLT3,
FST, FZD7, DCAF6, ERLEC1, LIMA1, ASPH, FUT8, DEPDC7, FSTL1, SNAI2, EDIL3, ZNF841, HDDC2, OSMR, MIA3, PNPLA8, LGALS3BP, FER, DENND2B, TUBE1, FGF2, STAMBPL1, EMC2, CCPG1, ANKRA2,
SAR1A, BBOF1, TRPA1, GNE, SOD2, CYBRD1, TEAD1, OLFML3, LHFPL6, NBPF14, TICAM2, RASA2, UFM1, L3HYPDH, NEK1, SPAG16, PAPPA, CCDC136, CPED1, SNX24, TGFBI, IFT57, SCRN3, SHOC2, FKTN,
DIPK1A, SUCO, PTGFR, ZKSCAN8P1, CFAP97, CCDC89, PAPPA2, MAP3K7, RUNX2, SLC30A9, CALD1, AC090094.1, PDGFC, TSHZ3, SCAMP1, MYO1B, NOTCH2, NBPF10, ZHX3, DOCK11, SDC2, DRC9, TRAK2, APLF, HSPA12A,
BEST1, ALDH3B1, RHBDD1, ADAMTS2, TRIM2, ARHGAP12, GLIPR1, AMMECR1, RASSF8, STC1, NUDT12, SYNC, RP11-65B7.2, TMEM263, TTLL7, TIMM8AP1, ARHGAP42, IL33, ZBTB38, HDHD2, CALU, EML4, TMEM117, ZMAT4, CCL2,
HIF1A, PYGO1, KDM4C, IRS1, TNS3, ANKRD13A, SLC39A14, CDH2, ENOX1, TUSC3, SLCO3A1, HFE, AC016577.1, RYK, TPBG, UTP14C, SPRED1, CREBL2, BTAF1, SSPN, RUNX1, COL16A1, SERAC1, ARHGEF40, LACC1
